# transferase activity (GO:0016740)

Organism: Homo sapiens
Source: miEAA, GO Annotations indirect mature

microRNAs (517):
hsa-miR-548o-5p, hsa-miR-382-3p, hsa-miR-3688-5p, hsa-miR-15b-5p, hsa-miR-1468-3p, hsa-miR-548w, hsa-miR-6726-3p, hsa-miR-142-3p, hsa-miR-3692-3p, hsa-miR-6086, hsa-miR-130b-5p, hsa-miR-130a-3p, hsa-miR-3664-3p, hsa-miR-6787-3p, hsa-miR-6511b-5p, hsa-miR-200b-5p, hsa-miR-6780a-3p, hsa-miR-640, hsa-miR-3165, hsa-miR-4430, hsa-miR-362-3p, hsa-miR-3190-3p, hsa-miR-590-3p, hsa-miR-6499-3p, hsa-miR-128-3p,
hsa-miR-6768-3p, hsa-miR-136-3p, hsa-miR-381-3p, hsa-miR-6756-5p, hsa-miR-4711-5p, hsa-miR-185-3p, hsa-miR-4433a-3p, hsa-miR-4793-5p, hsa-miR-6821-3p, hsa-miR-519c-3p, hsa-miR-6799-5p, hsa-miR-4739, hsa-miR-151a-3p, hsa-miR-3655, hsa-miR-149-3p, hsa-miR-297, hsa-miR-4528, hsa-miR-340-5p, hsa-miR-6769b-3p, hsa-miR-139-5p, hsa-miR-3145-3p, hsa-miR-18a-3p, hsa-miR-6731-5p, hsa-miR-6513-5p, hsa-miR-541-5p,
hsa-miR-2909, hsa-miR-1206, hsa-miR-377-3p, hsa-miR-200a-5p, hsa-miR-651-5p, hsa-miR-4486, hsa-miR-6838-5p, hsa-miR-4666a-3p, hsa-miR-4779, hsa-miR-3183, hsa-miR-518e-5p, hsa-miR-4505, hsa-miR-7977, hsa-miR-513a-5p, hsa-miR-6771-5p, hsa-miR-1261, hsa-miR-8485, hsa-miR-877-5p, hsa-miR-30c-1-3p, hsa-miR-8055, hsa-miR-5197-5p, hsa-miR-548i, hsa-miR-580-5p, hsa-miR-6842-3p, hsa-miR-5001-3p,
hsa-miR-4267, hsa-miR-16-5p, hsa-miR-520c-3p, hsa-miR-30a-5p, hsa-miR-3934-5p, hsa-miR-4753-3p, hsa-miR-30c-5p, hsa-miR-197-3p, hsa-miR-375-3p, hsa-miR-3658, hsa-miR-1244, hsa-miR-6780a-5p, hsa-miR-5584-5p, hsa-miR-548as-5p, hsa-miR-6856-5p, hsa-miR-1229-3p, hsa-miR-4644, hsa-miR-548ad-5p, hsa-miR-501-5p, hsa-miR-4518, hsa-miR-4284, hsa-miR-504-3p, hsa-miR-4253, hsa-miR-4483, hsa-miR-606,
hsa-miR-520a-3p, hsa-miR-1321, hsa-miR-512-3p, hsa-miR-548b-5p, hsa-miR-3157-3p, hsa-miR-876-5p, hsa-miR-372-3p, hsa-miR-4731-5p, hsa-miR-6785-5p, hsa-miR-124-3p, hsa-miR-197-5p, hsa-miR-485-5p, hsa-let-7b-5p, hsa-miR-214-5p, hsa-miR-6853-3p, hsa-miR-433-5p, hsa-miR-548n, hsa-miR-7111-5p, hsa-miR-4768-5p, hsa-miR-4743-3p, hsa-miR-548ak, hsa-miR-181a-2-3p, hsa-miR-195-5p, hsa-miR-3652, hsa-miR-5590-3p,
hsa-miR-544b, hsa-miR-4270, hsa-miR-6833-3p, hsa-miR-142-5p, hsa-miR-940, hsa-miR-186-5p, hsa-miR-216b-3p, hsa-miR-6894-3p, hsa-miR-548ab, hsa-miR-6791-3p, hsa-miR-4775, hsa-miR-548at-5p, hsa-miR-27b-5p, hsa-miR-1913, hsa-miR-4305, hsa-miR-146b-5p, hsa-miR-4742-3p, hsa-miR-1-3p, hsa-miR-4763-5p, hsa-miR-588, hsa-miR-6769b-5p, hsa-miR-4498, hsa-miR-302b-3p, hsa-miR-4728-5p, hsa-miR-1290,
hsa-miR-3202, hsa-miR-548bb-5p, hsa-miR-5089-5p, hsa-miR-300, hsa-miR-548a-5p, hsa-miR-30e-5p, hsa-miR-302d-3p, hsa-miR-4673, hsa-miR-4662a-5p, hsa-miR-665, hsa-miR-345-5p, hsa-miR-34a-5p, hsa-miR-5696, hsa-miR-4701-5p, hsa-miR-4645-5p, hsa-miR-511-3p, hsa-miR-548c-5p, hsa-miR-548az-5p, hsa-miR-5688, hsa-miR-6856-3p, hsa-miR-6886-3p, hsa-miR-3714, hsa-miR-4266, hsa-miR-298, hsa-miR-483-5p,
hsa-miR-548av-5p, hsa-miR-8071, hsa-miR-1289, hsa-miR-4695-5p, hsa-miR-520b-3p, hsa-miR-98-5p, hsa-miR-548au-5p, hsa-miR-4475, hsa-miR-6089, hsa-miR-4722-5p, hsa-miR-6809-3p, hsa-miR-6771-3p, hsa-miR-520d-3p, hsa-miR-944, hsa-miR-377-5p, hsa-miR-125a-3p, hsa-miR-190a-3p, hsa-miR-6879-3p, hsa-miR-3679-3p, hsa-miR-6504-3p, hsa-miR-6747-3p, hsa-miR-4661-3p, hsa-miR-762, hsa-miR-2392, hsa-miR-4525,
hsa-miR-98-3p, hsa-miR-4723-5p, hsa-miR-4286, hsa-miR-4257, hsa-miR-6779-5p, hsa-miR-548an, hsa-miR-6745, hsa-miR-1273h-5p, hsa-miR-203b-3p, hsa-miR-4652-3p, hsa-miR-6506-5p, hsa-miR-4795-5p, hsa-miR-1229-5p, hsa-miR-4499, hsa-miR-6862-5p, hsa-miR-3929, hsa-let-7a-3p, hsa-miR-466, hsa-let-7b-3p, hsa-miR-6773-3p, hsa-miR-6757-3p, hsa-miR-6893-5p, hsa-miR-6884-5p, hsa-miR-3124-3p, hsa-miR-6514-3p,
hsa-miR-122-5p, hsa-miR-5011-5p, hsa-miR-2467-3p, hsa-miR-153-5p, hsa-miR-625-5p, hsa-miR-6085, hsa-miR-3133, hsa-miR-4701-3p, hsa-miR-6808-5p, hsa-miR-4729, hsa-miR-518f-5p, hsa-miR-4649-3p, hsa-miR-548ap-5p, hsa-miR-5692b, hsa-miR-3612, hsa-miR-3132, hsa-miR-6867-5p, hsa-miR-5787, hsa-miR-520a-5p, hsa-miR-6881-3p, hsa-miR-6865-3p, hsa-miR-6849-3p, hsa-miR-4492, hsa-miR-6811-3p, hsa-miR-146a-5p,
hsa-miR-4524b-5p, hsa-miR-3666, hsa-miR-148b-3p, hsa-miR-526a-5p, hsa-miR-18b-5p, hsa-miR-454-3p, hsa-miR-495-3p, hsa-miR-7151-3p, hsa-miR-6892-3p, hsa-miR-6788-5p, hsa-miR-3913-5p, hsa-miR-4684-5p, hsa-miR-4678, hsa-miR-490-5p, hsa-miR-548k, hsa-miR-30d-5p, hsa-miR-3162-5p, hsa-miR-6758-5p, hsa-miR-4508, hsa-miR-30c-2-3p, hsa-miR-378a-5p, hsa-miR-1303, hsa-miR-548ay-5p, hsa-miR-335-5p, hsa-miR-105-3p,
hsa-miR-4306, hsa-miR-363-5p, hsa-miR-6864-3p, hsa-miR-548h-5p, hsa-miR-3686, hsa-miR-5689, hsa-miR-892c-5p, hsa-miR-3155a, hsa-miR-4476, hsa-miR-106a-3p, hsa-miR-144-3p, hsa-miR-3135b, hsa-miR-3175, hsa-miR-3908, hsa-miR-6746-5p, hsa-miR-548y, hsa-miR-6766-5p, hsa-miR-942-5p, hsa-miR-6892-5p, hsa-miR-519a-5p, hsa-miR-4463, hsa-miR-4789-3p, hsa-miR-4696, hsa-miR-6511a-5p, hsa-miR-6837-3p,
hsa-miR-6750-5p, hsa-miR-6854-5p, hsa-miR-887-5p, hsa-miR-3689b-3p, hsa-miR-204-5p, hsa-miR-3941, hsa-miR-764, hsa-miR-3177-5p, hsa-miR-548am-5p, hsa-miR-215-3p, hsa-miR-4441, hsa-miR-130b-3p, hsa-miR-525-5p, hsa-miR-548j-5p, hsa-miR-520e-3p, hsa-miR-1277-5p, hsa-miR-548c-3p, hsa-miR-28-3p, hsa-miR-411-5p, hsa-miR-26a-5p, hsa-miR-8065, hsa-miR-494-3p, hsa-miR-549a-3p, hsa-miR-4786-5p, hsa-miR-2467-5p,
hsa-miR-185-5p, hsa-miR-15a-5p, hsa-miR-124-5p, hsa-miR-4320, hsa-miR-548d-5p, hsa-miR-519b-5p, hsa-miR-6880-5p, hsa-miR-3167, hsa-miR-6516-5p, hsa-miR-1250-3p, hsa-miR-3664-5p, hsa-miR-5193, hsa-miR-3121-5p, hsa-miR-497-5p, hsa-miR-27a-3p, hsa-miR-676-5p, hsa-miR-567, hsa-miR-6790-3p, hsa-miR-2355-5p, hsa-miR-3689c, hsa-miR-9500, hsa-miR-4733-5p, hsa-miR-302e, hsa-miR-4735-3p, hsa-miR-6741-5p,
hsa-miR-3606-5p, hsa-miR-4790-3p, hsa-miR-646, hsa-miR-455-3p, hsa-miR-223-5p, hsa-miR-410-3p, hsa-miR-519a-3p, hsa-miR-6875-3p, hsa-miR-874-3p, hsa-miR-216a-3p, hsa-miR-637, hsa-miR-7158-3p, hsa-miR-548aj-5p, hsa-miR-1293, hsa-miR-532-5p, hsa-miR-4794, hsa-miR-942-3p, hsa-miR-222-3p, hsa-miR-129-5p, hsa-miR-6772-5p, hsa-miR-383-3p, hsa-miR-605-5p, hsa-miR-3713, hsa-miR-4788, hsa-miR-548f-5p,
hsa-miR-3178, hsa-miR-6733-3p, hsa-miR-372-5p, hsa-miR-144-5p, hsa-miR-6836-3p, hsa-miR-4524a-5p, hsa-miR-4665-5p, hsa-miR-4313, hsa-miR-3672, hsa-miR-5589-5p, hsa-miR-4511, hsa-miR-548t-5p, hsa-miR-183-5p, hsa-miR-27b-3p, hsa-miR-7856-5p, hsa-miR-519c-5p, hsa-miR-548aw, hsa-miR-548ax, hsa-miR-32-3p, hsa-miR-3622b-5p, hsa-miR-193b-3p, hsa-miR-30b-5p, hsa-miR-503-5p, hsa-miR-6754-5p, hsa-miR-1265,
hsa-miR-627-3p, hsa-miR-6829-3p, hsa-miR-5698, hsa-miR-6813-5p, hsa-miR-1246, hsa-miR-192-5p, hsa-miR-373-3p, hsa-miR-603, hsa-miR-877-3p, hsa-miR-4764-5p, hsa-miR-6744-5p, hsa-miR-519b-3p, hsa-miR-548g-5p, hsa-miR-3681-3p, hsa-miR-4533, hsa-miR-30b-3p, hsa-miR-324-3p, hsa-miR-500b-3p, hsa-miR-6818-3p, hsa-miR-4768-3p, hsa-miR-211-3p, hsa-miR-18a-5p, hsa-miR-3677-5p, hsa-miR-4633-5p, hsa-miR-3166,
hsa-miR-1255b-5p, hsa-miR-496, hsa-miR-96-5p, hsa-miR-6870-5p, hsa-miR-5585-3p, hsa-miR-425-5p, hsa-miR-548x-5p, hsa-miR-888-5p, hsa-miR-650, hsa-miR-6847-3p, hsa-miR-520c-5p, hsa-miR-194-5p, hsa-miR-3155b, hsa-miR-578, hsa-miR-4659b-3p, hsa-miR-548aq-5p, hsa-miR-6716-5p, hsa-miR-6807-5p, hsa-miR-523-5p, hsa-miR-302a-3p, hsa-miR-548ae-5p, hsa-miR-518d-5p, hsa-miR-450a-1-3p, hsa-let-7f-1-3p, hsa-miR-4252,
hsa-miR-5010-5p, hsa-miR-4659a-3p, hsa-miR-9-5p, hsa-miR-301a-3p, hsa-miR-188-3p, hsa-miR-5692c, hsa-miR-1255a, hsa-miR-6769a-5p, hsa-miR-7160-5p, hsa-miR-3689a-3p, hsa-miR-1910-3p, hsa-miR-374b-3p, hsa-miR-522-5p, hsa-miR-1266-5p, hsa-miR-484, hsa-miR-301b-3p, hsa-miR-3149, hsa-miR-1304-3p, hsa-miR-561-3p, hsa-miR-6884-3p, hsa-miR-193b-5p, hsa-miR-302c-3p, hsa-miR-6883-5p, hsa-miR-5196-3p, hsa-miR-138-1-3p,
hsa-miR-6764-5p, hsa-miR-1915-3p, hsa-miR-4680-5p, hsa-miR-4295, hsa-miR-552-3p, hsa-miR-335-3p, hsa-miR-6822-5p, hsa-miR-4643, hsa-miR-1827, hsa-miR-619-5p, hsa-miR-3122, hsa-miR-1275, hsa-miR-548ar-5p, hsa-miR-8054, hsa-miR-3162-3p, hsa-miR-424-5p, hsa-miR-6778-3p, hsa-miR-559, hsa-miR-7106-5p, hsa-miR-891a-3p, hsa-miR-4756-5p, hsa-miR-4723-3p, hsa-miR-4777-5p, hsa-miR-4477b, hsa-miR-1324,
hsa-miR-24-3p, hsa-miR-664a-5p, hsa-miR-425-3p, hsa-miR-548l, hsa-miR-520f-5p, hsa-miR-548ao-5p, hsa-miR-938, hsa-miR-8085, hsa-miR-1262, hsa-miR-5001-5p, hsa-miR-4478, hsa-miR-7153-5p, hsa-miR-6832-5p, hsa-miR-329-3p, hsa-miR-7106-3p, hsa-miR-6876-5p, hsa-miR-6736-5p
